Organism: Mus musculus
Source: miEAA, miRTarBase mature

microRNAs (8):
mmu-miR-34a-5p, mmu-miR-34b-5p, mmu-miR-34c-5p, mmu-miR-449a-5p, mmu-miR-449b, mmu-miR-449c-5p, mmu-miR-5107-5p, mmu-miR-872-5p

microRNA set: St6galnac3
